# protein-lipid complex remodeling

Organism: Homo sapiens
Source: Harmonizome dataset GO Biological Process Annotations 2015
Set type: biological process

The acquisition, loss or modification of a protein or lipid within a protein-lipid complex. (Gene Ontology, GO_0034368)

Genes (23):
APOC3 APOC2 MPO PLA2G2A APOA1 APOB SCARB1 ABCA5 CETP AGTR1 LPL AGT APOC1 APOA5 LIPG PLTP ABCG1 APOM APOA2 PLA2G7 APOE LCAT LIPC

Link: http://amigo.geneontology.org/amigo/term/GO:0034368
